Gene list: sequence-specific DNA binding
Species: Homo sapiens
Database: Harmonizome dataset GO Molecular Function Annotations 2023
Description: Interacting selectively and non-covalently with DNA of a specific nucleotide composition, e.g. GC-rich DNA binding, or with a specific sequence motif or type of DNA e.g. promotor binding or rDNA binding. (Gene Ontology, GO_0043565)
Link: http://amigo.geneontology.org/amigo/term/GO:0043565
Set type: molecular function
Association: gene-molecular function associations from curated gene annotations
Measurement: association by literature curation

Genes (718):
ABL1, ACD, ADRA2A, AHR, ALX1, ALX3, ALX4, ARGFX, ARID5A, ARNT, ARNT2, ASCL1, ASCL2, ATF2, ATF3, ATF4, ATF5, ATF6, ATF6B, ATF7, ATOH1, ATOH7, AZF1, BACH2, BARHL1,
BARHL2, BARX2, BATF, BATF3, BBX, BCL11B, BCL2, BCL6, BCL6B, BHLHA15, BHLHE22, BHLHE23, BHLHE40, BHLHE41, BMAL1, BORCS8-MEF2B, BPTF, BSX, CALCOCO1, CBFB, CDX1, CDX2, CDX4, CEBPB, CEBPD,
CEBPE, CEBPG, CENPB, CHCHD2, CHCHD2P9, CHTOP, CLOCK, CPSF4, CREB1, CREB3, CREB3L1, CREB3L4, CREB5, CREM, CRX, CSRNP1, CSRNP2, CSRNP3, CTC1, CTCF, CTCFL, CUX1, CUX2, CXXC1, CXXC4,
CXXC5, DBP, DLX1, DLX2, DLX3, DLX4, DLX5, DLX6, DMBX1, DMRT1, DMRT3, DMRTA1, DMRTA2, DMRTC2, DPEP1, DPF1, DPRX, DRGX, DUX4L1, DUXA, E2F1, E2F2, E2F3, E2F4, E2F7,
E2F8, EGR1, EGR2, EGR3, EGR4, ELF1, ELF2, ELF3, ELF4, ELF5, ELK1, ELK3, ELK4, EMX1, EMX2, EN1, EN2, EOMES, EPAS1, ERF, ERG, ERH, ESR1, ESRRA, ESRRB,
ESRRG, ESX1, ETS2, ETV1, ETV2, ETV3, ETV4, ETV5, ETV7, EVX1, EVX2, FBXL19, FERD3L, FEV, FIGLA, FLI1, FOS, FOSB, FOSL1, FOXA1, FOXA2, FOXA3, FOXB1, FOXC1, FOXC2,
FOXD1, FOXD2, FOXD3, FOXD4, FOXE1, FOXE3, FOXF1, FOXF2, FOXG1, FOXH1, FOXI1, FOXJ2, FOXJ3, FOXK1, FOXK2, FOXL1, FOXL2, FOXN2, FOXO1, FOXO3, FOXO4, FOXP1, FOXP2, FOXP3, FOXQ1,
FOXR1, FOXR2, GABPA, GATA1, GATA2, GATA3, GATA4, GATA5, GATA6, GBX2, GCM1, GCM2, GFI1, GFI1B, GLI2, GLI3, GLIS1, GLIS2, GMEB1, GMEB2, GRHL1, GRHL2, GRHL3, GSC, GSC2,
GSX1, GSX2, GZF1, HAND2, HDAC2, HDAC4, HES1, HES2, HES5, HES6, HES7, HESX1, HEY1, HEY2, HHEX, HIC1, HIF1A, HIVEP1, HLX, HMBOX1, HMX1, HMX2, HNF4A, HNRNPD, HNRNPU,
HOXA1, HOXA10, HOXA11, HOXA13, HOXA2, HOXA4, HOXA5, HOXA6, HOXA7, HOXA9, HOXB1, HOXB13, HOXB2, HOXB4, HOXB5, HOXB6, HOXB7, HOXB8, HOXB9, HOXC10, HOXC11, HOXC12, HOXC13, HOXC4, HOXC8,
HOXC9, HOXD1, HOXD10, HOXD11, HOXD12, HOXD13, HOXD3, HOXD4, HOXD8, HOXD9, HSF1, HSF2, HSF4, HSF5, HSFY1, IKZF3, IRF2, IRF3, IRF4, IRF5, IRF6, IRF7, IRF8, IRF9, IRX1,
IRX2, IRX3, IRX5, ISL1, ISL2, ISX, JDP2, JMJD4, JUN, JUNB, JUND, KDM1A, KDM2A, KDM2B, KDM5B, KLF10, KLF11, KLF12, KLF13, KLF15, KLF16, KLF17, KLF2, KLF3, KLF4,
KLF5, KLF6, KLRG1, KMT2A, KMT2B, LBX1, LBX2, LEF1, LHX1, LHX3, LHX4, LHX5, LHX6, LHX8, LHX9, LIN28B, LMX1A, LMX1B, LOC729458, LONP1, LRWD1, MAEL, MAF, MAFB, MAFF,
MAFG, MAFK, MAPT, MAX, MBD2, MBD3, MBD3L1, MBD3L2, MBD3L3, MBD3L4, MBD3L5, MBNL2, MECP2, MEF2A, MEF2C, MEF2D, MEIS2, MEIS3P1, MELTF, MEOX1, MEOX2, MESP2, MIXL1, MLX, MMP12,
MNX1, MSC, MSGN1, MSX1, MSX2, MYBBP1A, MYBL2, MYCN, MYF6, MYOD1, MYOG, MYRF, MYRFL, NANOG, NEUROD1, NEUROD2, NEUROG1, NEUROG2, NFAT5, NFATC1, NFATC2, NFATC3, NFATC4, NFE2, NFE2L2,
NFIB, NFIC, NFIX, NFKB2, NHLH1, NHLH2, NKX2-3, NKX2-5, NKX2-8, NKX3-1, NKX3-2, NKX6-2, NKX6-3, NLRP3, NOBOX, NOTO, NPAS2, NR1D1, NR1D2, NR1H4, NR1I2, NR1I3, NR2C1, NR2C2, NR2E1,
NR2E3, NR2F1, NR2F2, NR2F6, NR3C1, NR3C2, NR4A1, NR4A2, NR5A1, NR5A2, NR6A1, NRL, NUCLEOLIN, OLIG2, OLIG3, ONECUT1, ONECUT2, ONECUT3, OSR2, OTX1, OTX2, OVOL1, OVOL2, OXSR1, PAX1,
PAX2, PAX3, PAX4, PAX6, PAX7, PAX8, PAX9, PBX1, PBX4, PDX1, PGBD1, PGBD2, PGBD3, PHOX2A, PHOX2B, PIF1, PITX1, PITX2, PITX3, PKNOX1, PKNOX2, PLAGL2, POLRMT, POT1, POU1F1,
POU2AF2, POU2F1, POU2F2, POU2F3, POU3F1, POU3F2, POU3F3, POU3F4, POU4F1, POU4F3, POU5F1, POU6F1, PPARA, PPARD, PPARG, PPARGC1A, PRDM1, PRDM16, PRDM2, PRDM4, PRDM5, PRKRA, PRMT1, PRMT5, PROP1,
PROX1, PRRX2, PSG1, PTF1A, RAG1, RAG2, RARA, RARB, RARG, RBPJ, RFX1, RFX2, RFX3, RFX4, RFX5, RFX7, RHOXF1, RHOXF2, RORA, RORB, RORC, RUNX2, RUNX3, RXRA, RXRB,
RXRG, SAFB, SAFB2, SATB1, SCRT1, SCRT2, SCX, SHOX, SHOX2, SIRT3, SIX1, SIX2, SIX3, SIX4, SIX6, SKOR1, SKOR2, SLTM, SMAD3, SMAD4, SMAD5, SMG1, SMG5, SMG6, SMG7,
SNAI1, SNAI2, SNAI3, SNAPC1, SOHLH2, SOX10, SOX12, SOX13, SOX14, SOX18, SOX2, SOX3, SOX30, SOX4, SOX7, SOX8, SOX9, SP2, SP4, SP6, SP8, SP9, SPDEF, SPI1, SPIB,
SREBF1, SREBF2, SRF, STON1, TAF1, TBX1, TBX15, TBX18, TBX19, TBX2, TBX20, TBX21, TBX3, TBX5, TBX6, TBXT, TCF12, TCF21, TCF4, TCF7, TCF7L1, TCF7L2, TCFL5, TEAD1, TEAD2,
TEF, TELO2, TENM1, TERF1, TERF2, TERF2IP, TERT, TET1, TET3, TFAM, TFAP2A, TFAP2B, TFAP2C, TFAP2E, TFAP4, TFCP2, TFCP2L1, TFE3, TFEB, TFEC, TGIF1, TGIF2, TGIF2LX, TGIF2LY, THAP1,
THAP9, THRB, TINF2, TLR9, TLX2, TLX3, UBA2, UBP1, UHRF1, UNCX, UPF1, UPF2, UPF3A, USF1, USF2, VAX1, VAX2, VENTX, VSX1, VSX2, WDR77, WT1, XBP1, XPA, XRCC5,
XRCC6, YBX1, YY1, YY2, ZBED1, ZBTB10, ZBTB12, ZBTB14, ZBTB18, ZBTB2, ZBTB20, ZBTB21, ZBTB22, ZBTB26, ZBTB32, ZBTB33, ZBTB37, ZBTB38, ZBTB4, ZBTB43, ZBTB45, ZBTB49, ZBTB7A, ZBTB7B, ZCWPW1,
ZFP1, ZFP42, ZFY, ZGPAT, ZIC1, ZIC3, ZIC4, ZIC5, ZKSCAN3, ZNF12, ZNF140, ZNF148, ZNF174, ZNF177, ZNF224, ZNF23, ZNF24, ZNF250, ZNF263, ZNF274, ZNF276, ZNF281, ZNF282, ZNF296, ZNF300,
ZNF316, ZNF343, ZNF345, ZNF35, ZNF384, ZNF385D, ZNF396, ZNF410, ZNF423, ZNF438, ZNF444, ZNF449, ZNF451, ZNF454, ZNF460, ZNF501, ZNF524, ZNF541, ZNF580, ZNF597, ZNF660, ZNF672, ZNF684, ZNF704, ZNF711,
ZNF713, ZNF740, ZNF75A, ZNF76, ZNF768, ZNF771, ZNF784, ZNF787, ZNF821, ZSCAN1, ZSCAN10, ZSCAN16, ZSCAN23, ZSCAN29, ZSCAN31, ZSCAN4, ZSCAN5A, ZSCAN9
